neurodevelopmental disorder with microcephaly, hypotonia, nystagmus, and seizures
Rattus norvegicus, Rat Genome Database disease ontology annotations

This disease is an autosomal recessive disorder characterized by global developmental delay and impaired intellectual development apparent from infancy. Affected individuals have hypotonia with poor or absent motor skills, feeding difficulties with poor overall growth, microcephaly, mild dysmorphic features, and early-onset seizures.

Identifier: DOID:9007416
Synonyms: NEDMHS
Parent terms: is a microcephaly; is a epilepsy; is a Neurodevelopmental Disorders; is a Muscle Hypotonia; is a congenital nystagmus
Evidence codes: ISO sequence orthology

Genes annotated directly (1):
- Cpsf3 (cleavage and polyadenylation specific factor 3): ISO from OMIM; ISO from ClinVar PMID:25741868
